GO term: mitotic actomyosin contractile ring
Species: Candida albicans SC5314
Database: Gene Ontology annotations
Description: A cytoskeletal structure composed of actin filaments, myosin, and myosin-associated proteins that forms beneath the plasma membrane of many cells, including animal cells and yeast cells, in a plane perpendicular to the axis of the mitotic spindle, i.e. the cell division plane. Ring contraction is associated with centripetal growth of the membrane that divides the cytoplasm of the two future daughter cells. In animal cells, the mitotic contractile ring is located inside the plasma membrane at the location of the cleavage furrow. In budding fungal cells, e.g. mitotic S. cerevisiae cells, the mitotic contractile ring forms beneath the plasma membrane at the mother-bud neck before mitosis.
Identifier: GO:0110085
Parent terms: is a actomyosin contractile ring
Child terms with annotated genes: cellular bud neck contractile ring (7); mitotic actomyosin contractile ring, proximal layer (9); mitotic actomyosin contractile ring, intermediate layer (6); mitotic actomyosin contractile ring, distal actin filament layer (3)
Aspect: cellular component
Evidence codes: IBA biological aspect of ancestor; IEA electronic annotation

Genes annotated directly (1):
- BNR1 (Bnr1p): is active in, IBA

Genes annotated directly: located in, IEA | is active in, IBA (5):
- MLC1 (Mlc1p)
- BNI1 (formin)
- IQG1 (Iqg1p)
- CAALFM_C106700WA (uncharacterized protein)
- MYO1 (myosin 1)

Genes annotated directly: located in, IEA (14):
- CMP1 (calcineurin catalytic subunit A)
- HOF1 (formin-binding protein)
- TPM2 (tropomyosin)
- CDC14 (phosphoprotein phosphatase)
- GSC1 (1,3-beta-glucan synthase)
- COF1 (cofilin)
- RGD1 (Rgd1p)
- CDC42 (Rho family GTPase)
- CST20 (mitogen-activated protein kinase kinase kinase kinase)
- SEC8 (exocyst subunit)
- CRN1 (Crn1p)
- TPD3 (protein phosphatase 2A structural subunit)
- DBF2 (serine/threonine-protein kinase)
- RVS167 (amphiphysin)

Further genes annotated to more specific terms (8):
ACT1, BMH1, CDC10, CDC12, CDC3, INT1, RGA2, SAC6
